GRIN1 (Homo sapiens): relations recorded in MSigDB transcription factor motif sets

GRIN1 has its expression controlled by ATF3; EGR1; EGR4; LEF1; LMO2; MAZ; MYOD1; REST; TCF3.